Organism: Homo sapiens
Source: GenCC gene-disease validity submissions

Genes (1):
- ALDH7A1 (aldehyde dehydrogenase 7 family member A1): definitive (autosomal dominant, Ambry Genetics); strong (autosomal recessive, Labcorp Genetics (formerly Invitae)) PMID:16491085 PMID:20554659; definitive (autosomal recessive, G2P) PMID:16491085 PMID:17068770; strong (autosomal recessive, PanelApp Australia) PMID:32969477

Disease: pyridoxine-dependent epilepsy caused by ALDH7A1 mutant
Identifier: MONDO:0020741
